alpha-amino-acid esterase activity
Rattus norvegicus, Gene Ontology annotations

Catalysis of the reaction: an alpha-amino acid ester + H2O = an alpha-amino acid + an alcohol.

Identifier: GO:0047658
Synonyms: a-amino-acid esterase activity
Parent terms: is a carboxylic ester hydrolase activity
Aspect: molecular function
Evidence codes: IEA electronic annotation; ISO sequence orthology

Genes annotated directly (1):
- Bphl (biphenyl hydrolase like): enables, IEA; ISO
